Organism: Rattus norvegicus
Source: Gene Ontology annotations
Aspect: cellular component
Evidence codes: IDA direct assay

Genes annotated directly (1):
- Kcnab2 (potassium voltage-gated channel subfamily A regulatory beta subunit 2): located in, IDA PMID:9334400

GO term: pinceau fiber
Dense plexus formed by the descending collaterals of cerebellar basket cells that wrap around a Purkinje cell axonal initial segment.
Identifier: GO:1990031
Parent terms: is a cellular anatomical structure; part of axon
